# proton motive force-driven mitochondrial ATP synthesis

Organism: Canis lupus familiaris
Source: Gene Ontology annotations
Aspect: biological process
Evidence codes: IBA biological aspect of ancestor; IEA electronic annotation

The chemical reactions and pathways resulting in the formation of ATP driven by transport of protons across a mitochondrial membrane to generate an electrochemical gradient (proton-motive force).

Genes annotated directly: involved in, IBA; IEA (5):
- LOC608048 (ATP synthase subunit f, mitochondrial-like)
- A0A8I3NYX1
- A0A8I3PUD1
- A0A8I3MB71
- A0A8I3N0R2

Genes annotated directly: involved in, IBA (11):
- A0A8I3MKT0
- A0A8I3PM93
- A0A8I3PXG0
- ATP5ME (ATP synthase membrane subunit e)
- ATP5MG (ATP synthase membrane subunit g)
- ATP5PO (ATP synthase peripheral stalk subunit OSCP)
- ATP8 (ATP synthase F0 subunit 8)
- LOC100683222 (ATP synthase subunit e, mitochondrial-like)
- LOC100855425 (ATP synthase subunit g, mitochondrial-like)
- LOC102154486 (ATP synthase subunit g, mitochondrial-like)
- LOC119866701 (ATP synthase subunit g, mitochondrial-like)

Genes annotated directly: involved in, IEA (6):
ATP5F1D, LOC102151856, ATP5F1E, ATP5F1B, STOML2, MIMS2

Identifier: GO:0042776
Parent terms: is a proton motive force-driven ATP synthesis; part of oxidative phosphorylation
